Diamond-Blackfan anemia 4
Rattus norvegicus, Rat Genome Database disease ontology annotations

A Diamond-Blackfan anemia that has material basis in heterozygous mutation in the RPS17 gene on chromosome 15q25.2.

Identifier: DOID:0111890
Synonyms: DBA4; RPS17-related Diamond-Blackfan anemia
Parent terms: is a autosomal dominant disease; is a Diamond-Blackfan anemia
Evidence codes: ISO sequence orthology

Genes annotated directly (1):
- Rps17 (ribosomal protein S17): ISO from CTD; ISO from OMIM; ISO from ClinVar PMID:17647292
